Cell type: Villous stromal cell, Chorionic villus
Species: Homo sapiens
Database: CellMarker 2.0
Papers: Decreased expression of the angiogenic regulators CYR61 (CCN1) and NOV (CCN3) in human placenta is associated with pre-eclampsia. Molecular human reproduction 2006 (PMID 16675545)
Tissue: Chorionic villus
Condition: normal

Marker genes (2):
- CCN1 (cellular communication network factor 1): reported as CYR61; experiment (PMID 16675545)
- CCN3 (cellular communication network factor 3): reported as NOV; experiment (PMID 16675545)
